Organism: Homo sapiens
Source: miEAA, NPInter mature

microRNAs (4):
- hsa-miR-338-3p
- hsa-miR-876-5p
- hsa-miR-382-5p
- hsa-miR-3167

microRNA set: NONHSAG007013
